steroid biosynthetic process (GO:0006694)
Caenorhabditis elegans, WormEnrichr library GO Biological Process AutoRIF Predicted zscore

Set type: genes predicted for the term from their co-expression with genes already linked to it

Genes (200):
ZK121.2, mxl-3, K11D9.3, Y15E3A.4, deb-1, C30F12.5, lec-1, B0303.11, pat-12, Y43E12A.2, ceh-18, catp-7, gpx-2, clh-1, ifo-1, rskn-2, mbl-1, trak-1, Y54F10AM.8, ucr-2.2, lev-11, F45D3.3, nhr-45, C23H3.2, dnbp-1,
myrf-1, srap-1, mfsc-1, F13D11.4, ncs-2, F40F8.4, egl-8, T01E8.1, fbxl-4, spig-11, kcc-2, ace-2, madf-9, gst-36, hif-1, ifd-1, mct-4, pcp-1, ptr-8, srr-4, F49E2.2, F47G3.1, lfe-2, pqn-35, ZC190.4,
F41C3.2, tdo-2, R05A10.3, dhs-28, kin-1, dhp-1, sdha-1, dur-1, egl-15, mlc-1, F35B12.9, tpa-1, ctl-2, hlh-11, atf-4, exc-15, ucr-2.1, unc-49, itx-1, adt-2, cor-1, vhp-1, ttr-31, T23E7.2, zyx-1,
oac-46, C18B2.5, cpna-1, nhx-4, C33D9.3, C18D11.1, tyr-1, C18E9.9, aqp-7, got-1.2, unc-43, F09B12.3, gpd-3, egl-44, syx-2, cest-26, klp-4, scav-1, jun-1, glt-1, tax-6, pmp-4, tps-1, pgp-3, C18B2.3,
R07E3.1, ets-4, ifb-2, nep-2, cah-4, nep-22, pes-7, F55A11.6, cah-3, mrp-1, nhr-85, bas-1, F53B3.6, fozi-1, F56F10.1, plc-2, gst-6, H18N23.2, T21B6.3, kin-2, T22F7.4, ttr-18, snf-3, aldo-1, pde-4,
asb-2, nhr-5, mmad-1, T28H11.8, D2092.4, F32B5.6, msi-1, camt-1, clec-72, ZK470.2, saeg-1, gyg-1, acds-10, acy-3, mdl-1, soc-2, tep-1, C26B9.5, meic-1, cpz-2, acs-17, kin-29, ccch-1, srlf-32, unc-82,
F20D6.11, gei-1, maph-1.1, mca-2, klf-1, faxc-2, ifbp-1, gas-1, nhr-14, W05B5.1, tyr-6, Y42G9A.3, clik-3, dlk-1, arrd-14, unk-1, ncx-1, col-166, dsc-4, F22E12.1, F16F9.4, H43E16.1, F45D3.2, math-26, Y70G10A.3,
ampd-1, ncr-1, pxl-1, daf-22, F46G10.2, idhg-2, ncx-2, hir-1, haf-4, nrfl-1, vha-20, twk-8, nkb-3, gpd-2, K03A11.5, lim-9, act-5, C14A4.12, lec-3, ptr-14, vha-11, bar-1, nhl-1, sma-5, F40A3.6
